# second spliceosomal transesterification activity (GO:0000386)

Organism: Mus musculus
Source: miEAA, GO Annotations indirect mature

microRNAs (14):
mmu-miR-541-5p mmu-miR-466c-3p mmu-miR-466m-3p mmu-miR-329-3p mmu-miR-466b-3p mmu-miR-717 mmu-miR-466p-3p mmu-miR-3097-3p mmu-miR-1b-5p mmu-miR-466o-3p mmu-miR-5098 mmu-miR-362-3p mmu-miR-425-5p mmu-miR-466g
